Organism: Homo sapiens
Source: KEA3, The Kinase Library library
Content: substrates predicted from peptide-array kinase motifs

Predicted substrates (72):
- ALDH7A1 (aldehyde dehydrogenase 7 family member A1)
- WWP2 (WW domain containing E3 ubiquitin protein ligase 2)
- HNF4A (hepatocyte nuclear factor 4 alpha)
- LURAP1L (leucine rich adaptor protein 1 like)
- ANXA2 (annexin A2)
- SERPINB8 (serpin family B member 8)
- PALS1 (protein associated with LIN7 1, MAGUK p55 family member)
- RPS12 (ribosomal protein S12)
- TGFBR2 (transforming growth factor beta receptor 2)
- CBLB (Cbl proto-oncogene B)
- TUBA1B (tubulin alpha 1b)
- TARDBP (TAR DNA binding protein)
- SPANXN2 (SPANX family member N2)
- DDR1 (discoidin domain receptor tyrosine kinase 1)
- EFNB2 (ephrin B2)
- VAV1 (vav guanine nucleotide exchange factor 1)
- LIME1 (Lck interacting transmembrane adaptor 1)
- CHRNB1 (cholinergic receptor nicotinic beta 1 subunit)
- TUBA1A (tubulin alpha 1a)
- PADI2 (peptidyl arginine deiminase 2)
- ARHGEF6 (Rac/Cdc42 guanine nucleotide exchange factor 6)
- THRB (thyroid hormone receptor beta)
- CKS2 (CDC28 protein kinase regulatory subunit 2)
- ERBB3 (erb-b2 receptor tyrosine kinase 3)
- PALLD (palladin, cytoskeletal associated protein)
- TPRN (taperin)
- MRPL22 (mitochondrial ribosomal protein L22)
- CSF2RB (colony stimulating factor 2 receptor subunit beta)
- FLT3 (fms related receptor tyrosine kinase 3)
- SHROOM1 (shroom family member 1)
- SERPINB9 (serpin family B member 9)
- NTRK2 (neurotrophic receptor tyrosine kinase 2)
- TUBA1C (tubulin alpha 1c)
- SIRT1 (sirtuin 1)
- TUBA8 (tubulin alpha 8)
- LAT2 (linker for activation of T cells family member 2)
- KLC2 (kinesin light chain 2)
- PKP2 (plakophilin 2)
- ABLIM3 (actin binding LIM protein family member 3)
- JAK2 (Janus kinase 2)
- PRMT3 (protein arginine methyltransferase 3)
- FCGR2A (Fc gamma receptor IIa)
- SYK (spleen associated tyrosine kinase)
- SUV39H2 (SUV39H2 histone lysine methyltransferase)
- TTN (titin)
- TRIP11 (thyroid hormone receptor interactor 11)
- RICTOR (RPTOR independent companion of MTOR complex 2)
- GTF2F2 (general transcription factor IIF subunit 2)
- GAPDH (glyceraldehyde-3-phosphate dehydrogenase)
- DDR2 (discoidin domain receptor tyrosine kinase 2)
- MET (MET proto-oncogene, receptor tyrosine kinase)
- RAPH1 (Ras association (RalGDS/AF-6) and pleckstrin homology domains 1)
- AHNAK (AHNAK nucleoprotein)
- BCAR3 (BCAR3 adaptor protein, NSP family member)
- TNS1 (tensin 1)
- EFNB1 (ephrin B1)
- TYK2 (tyrosine kinase 2)
- MAPK7 (mitogen-activated protein kinase 7)
- DHCR24 (24-dehydrocholesterol reductase)
- ELMO1 (engulfment and cell motility 1)
- TRAF3IP2 (TRAF3 interacting protein 2)
- IFNAR1 (interferon alpha and beta receptor subunit 1)
- EPHA7 (EPH receptor A7)
- TUBGCP5 (tubulin gamma complex component 5)
- TJP1 (tight junction protein 1)
- ZNF225 (zinc finger protein 225)
- IRF4 (interferon regulatory factor 4)
- RUSC2 (RUN and SH3 domain containing 2)
- CDKN1B (cyclin dependent kinase inhibitor 1B)
- PDGFRB (platelet derived growth factor receptor beta)
- NTRK1 (neurotrophic receptor tyrosine kinase 1)
- TUBA4A (tubulin alpha 4a)

Kinase: MUSK (muscle associated receptor tyrosine kinase)
